GO term: endoplasmic reticulum to Golgi vesicle-mediated transport
Species: Candida parapsilosis CDC317
Database: Gene Ontology annotations
Description: The directed movement of substances from the endoplasmic reticulum (ER) to the Golgi, mediated by COP II vesicles. Small COP II coated vesicles form from the ER and then fuse directly with the cis-Golgi. Larger structures are transported along microtubules to the cis-Golgi.
Identifier: GO:0006888
Synonyms: anterograde (ER to Golgi) transport; anterograde transport, endoplasmic reticulum to Golgi; anterograde transport, ER to Golgi; anterograde vesicle-mediated transport, endoplasmic reticulum to Golgi; anterograde vesicle-mediated transport, ER to Golgi; endoplasmic reticulum to Golgi transport
Parent terms: is a intracellular transport; is a Golgi vesicle transport
Child terms with annotated genes: COPII-coated vesicle budding (1)
Aspect: biological process
Evidence codes: IEA electronic annotation

Genes annotated directly: acts upstream of or within, IEA (9):
- CPAR2_211540 (uncharacterized protein)
- CPAR2_501080 (uncharacterized protein)
- CPAR2_702580 (uncharacterized protein)
- CPAR2_805310 (uncharacterized protein)
- PGA63 (Pga63p)
- SAR1 (Arf family GTPase)
- SEC23 (GTPase-activating protein)
- SEC24 (COPII subunit)
- TIP20 (Tip20p)
